LRP1B
Homo sapiens, Harmonizome dataset Pathway Commons Protein-Protein Interactions

low density lipoprotein receptor-related protein 1B. LRP1B belongs to the low density lipoprotein (LDL) receptor gene family. These receptors play a wide variety of roles in normal cell function and development due to their interactions with multiple ligands (Liu et al., 2001 [PubMed 11384978]).[supplied by OMIM, Mar 2008] (NCBI Entrez Gene Database, 53353)

Link: http://www.ncbi.nlm.nih.gov/gene/53353
Set type: interacting protein
Association: protein-protein associations from low-throughput or high-throughput protein-protein interaction data
Measurement: association by data aggregation

Genes (427):
ABCA1, ABCA9, ABCB1, ABRA, ACACA, ACACB, ACTA1, ACTB, ACTBL2, ACTC1, ADAMTS20, ADNP, AGK, AGPAT1, AHNAK, AHNAK2, AIFM2, AJAP1, ALPK3, ALYREF, ANLN, ANXA2, AP3D1, AP4B1, APH1B,
APLP1, APP, ARFGAP1, ARG1, ARID4B, ARID5B, ARR3, ARRB1, ARRB2, ATM, ATP5F1A, ATP5F1B, ATP5F1C, ATP5PO, ATP6V1D, ATR, BAHCC1, BCLAF1, BICRA, BPTF, BRD10, BRWD1, BUB1, C4A, CACNA1G,
CALCOCO2, CALD1, CALM1, CAVIN3, CBFB, CCM2L, CDC26, CDC42EP1, CDK5RAP2, CDV3, CENPV, CEP170, CEP55, CFAP91, CFL1, CHAF1B, CKAP4, CLEC11A, CLSTN1, CLTA, CLTC, CNGA3, CNOT11, CNOT4, CNTN5,
CPA1, CPSF2, CROCC, CSF1, CSMD2, CSN2, CTBP1, CTR9, CUL4B, CYBA, CYP2U1, DACT1, DDX24, DDX47, DDX51, DENND3, DENND6B, DGKE, DGKG, DGKZ, DHRS2, DHX58, DIP2B, DIRAS2, DKC1,
DNAH8, DNAJB12, DNM1, DPM1, DUSP15, DYNC1LI1, DYNLRB1, EEF1A2, EHHADH, EIF4B, ELFN1, EP400, EPC1, ERBIN, ERP44, ETV3, ETV6, EXOSC1, FAF2, FAM117B, FANCM, FASN, FASTKD1, FERMT3, FLNA,
FN1, FOSL2, FOXC2, FRMD6, FRMPD4, FZD10, FZR1, GABRR1, GEMIN5, GFPT1, GPR158, GSK3B, GSN, GTF3C4, H1-1, H1-2, H2AC21, H2AC4, H2AZ1, H2BC14, H2BC17, H3-3A, H4C6, HADHB, HCFC2,
HIRA, HK1, HNRNPA3, HNRNPC, HNRNPK, HNRNPM, HOXA10, HOXB5, HSD17B4, HSP90AA1, HSPA5, HSPA8, HSPA9, HSPB1, IGF2BP2, IL16, IL1B, IMMT, INSM1, ITGAL, JUN, KALRN, KANK2, KARS1, KCNG3,
KIAA0319, KIF12, KIF20B, KIF26A, KLF10, KMT2A, LBX2, LCN12, LGALS1, LGALS7B, LIMA1, LIMS1, LOX, LRP4, LRPAP1, LUZP1, MAGEB10, MAGI1, MAP1A, MAP1B, MAP3K1, MAP3K5, MAP3K7, MAP7D1, MAST4,
MATN4, MAX, MCF2L2, MCM4, MCTP2, MED12L, MFHAS1, MIB1, MIDEAS, MMP14, MMP15, MMP16, MMP17, MMP24, MMP25, MPRIP, MRGBP, MRPL14, MRTFA, MTRF1, MUC3A, MUC5AC, MYC, MYH1, MYH9,
MYL12B, MYO18A, MYO1D, NAIP, NAV3, NCOR1, NCOR2, NCSTN, NFIL3, NOLC1, NOMO2, NOP10, NPC1L1, NPM1, NPR1, NPTX2, NRDC, NUCLEOLIN, NUP98, OBSCN, OPHN1, OTUD4, P4HB, PADI2, PALD1,
PCBD1, PCBP2, PDHA2, PDLIM4, PDS5B, PFDN2, PFKFB3, PGD, PHF20, PHF6, PITX2, PKM, PLA2G4A, PLAT, PLAUR, PLEKHH1, PLOD2, PML, POLG, POLR1A, POLR1C, POLR1E, POLR1G, POLR3A, POP4,
POTEKP, PPA2, PPIP5K2, PPM1A, PPM1B, PPP2R3B, PREX2, PRG4, PRKAR1B, PRMT5, PRR11, PRRC2A, PSEN1, PSEN2, PSENEN, PSMA3, PSMC1, PSMD2, PTBP1, PTCH2, QPCTL, RAB11FIP5, RAB1A, RAD50, RAG1,
RALGAPA1, RANBP9, RBFA, RBFOX2, RBM10, RBM39, RFX7, RGS3, RIMS2, ROCK1, RPL22, RPL26L1, RPP30, RPRD2, RPS16, RPS17, RPS2, RPS21, RPS27L, RPS3A, RRM1, RRP1B, RUNX1, RUNX2, SACS,
SAG, SAMD9L, SBNO2, SCYL2, SDC3, SDF4, SDHA, SEC11C, SERPINE1, SERPINH1, SETX, SF3B2, SGO2, SH3RF1, SHANK2, SHE, SIPA1L3, SLC25A10, SMARCA5, SMC6, SMTN, SMYD4, SNRPD1, SNRPD2, SNRPF,
SNX19, SPATA31H1, SPTAN1, SQOR, SRRM2, ST6GALNAC6, STK38, SUCLG1, SUCLG2, SYNE1, TAF2, TBL2, TCOF1, TDG, TENM2, TEX2, THRAP3, TMEM131L, TMPO, TMPRSS11A, TNFRSF18, TNPO1, TNR, TNS2, TPH1,
TPM4, TPP1, TRABD2A, TRAK1, TRAP1, TRPM1, TRRAP, TUBA1C, TUBA3C, TUBA4A, TUBB, TUBB2A, TUBB3, TUBB6, TUFM, TXN, UBA1, UBA52, UBB, UBTF, UQCRFS1, USP10, USP36, USP48, VIM,
WDFY3, WDR77, WIPF1, XKRX, XYLT1, YAF2, YBX1, YES1, YWHAB, YWHAE, YWHAG, YWHAH, YWHAQ, YWHAZ, ZBTB18, ZBTB40, ZC3H18, ZC3H7B, ZFHX3, ZNF106, ZNF354B, ZNF541, ZNF586, ZNF703, ZNF740,
ZRANB2, ZZEF1
